Gene set: Senile cataract
Species: Homo sapiens
Database: Enrichr library PheWeb 2019
Set type: genes mapped to variants associated with a trait
Resource: http://pheweb.sph.umich.edu/

Genes (33):
REXO1, ARID1B, PPM1D, MON1B, BCAS3, TNNI3K, CAPN13, PRKCE, TOX, HTR5A, PCSK1, NCR2, ANGPT1, CDH5, SLC11A1, NARS2, PTPRC, PNKD, HTR2C, TMEM132B, PTPRD, RP11-295D22.1, TMEM132C, DDX53, GPC5,
ADGRA1, SESTD1, LINC02868, MACROD2, IGF2BP1, LINC01644, TMEM270, CAST
